clathrin-coated pit
Xenopus laevis, Gene Ontology annotations

A part of the endomembrane system in the form of an invagination of a membrane upon which a clathrin coat forms, and that can be converted by vesicle budding into a clathrin-coated vesicle. Coated pits form on the plasma membrane, where they are involved in receptor-mediated selective transport of many proteins and other macromolecules across the cell membrane, in the trans-Golgi network, and on some endosomes.

Identifier: GO:0005905
Synonyms: coated pit
Parent terms: is a membrane; part of endomembrane system
Child terms with annotated genes: clathrin coat of coated pit (11)
Aspect: cellular component
Evidence codes: IEA electronic annotation

Genes annotated directly: located in, IEA (41):
- ap1s1.L (adaptor related protein complex 1 subunit sigma 1 L homeolog)
- ap1s1.S (adaptor related protein complex 1 subunit sigma 1 S homeolog)
- ap1s2.L (adaptor related protein complex 1 subunit sigma 2 L homeolog)
- ap1s2.S (adaptor related protein complex 1 subunit sigma 2 S homeolog)
- ap1s3.L (adaptor related protein complex 1 subunit sigma 3 L homeolog)
- ap1s3.S (adaptor related protein complex 1 subunit sigma 3 S homeolog)
- arrb1.S (arrestin beta 1 S homeolog)
- atat1.S (alpha tubulin acetyltransferase 1 S homeolog)
- cttn.L (cortactin L homeolog)
- cttn.S (cortactin S homeolog)
- dnm1.S (dynamin 1 S homeolog)
- dnm1l.L (dynamin 1-like L homeolog)
- dnm1l.S (dynamin 1-like S homeolog)
- dnm2.L (dynamin 2 L homeolog)
- dnm2.S (dynamin 2 S homeolog)
- fcho1.L (FCH and mu domain containing endocytic adaptor 1 L homeolog)
- fcho1.S (FCH and mu domain containing endocytic adaptor 1 S homeolog)
- fcho2.L (FCH and mu domain containing endocytic adaptor 2 L homeolog)
- fcho2.S (FCH and mu domain containing endocytic adaptor 2 S homeolog)
- fchsd2.L (FCH and double SH3 domains 2 L homeolog)
- fnbp1.L (formin binding protein 1 L homeolog)
- itsn1.L (intersectin 1 L homeolog)
- ldlr.L (low density lipoprotein receptor L homeolog)
- ldlr.S (low density lipoprotein receptor S homeolog)
- lrp8.L (LDL receptor related protein 8 L homeolog)
- lrp8.S (LDL receptor related protein 8 S homeolog)
- myo6.L (myosin VI L homeolog)
- myo6.S (myosin VI S homeolog)
- ocrl.L (oculocerebrorenal syndrome of Lowe L homeolog)
- ocrl.S (oculocerebrorenal syndrome of Lowe S homeolog)
- picalm.L (phosphatidylinositol binding clathrin assembly protein L homeolog)
- picalm.S (phosphatidylinositol binding clathrin assembly protein S homeolog)
- picalml.S (phosphatidylinositol binding clathrin assembly protein like S homeolog)
- rab35l.L (RAB35, member RAS oncogene family like L homeolog)
- rab35l.S (RAB35, member RAS oncogene family like S homeolog)
- sgip1.L (SH3GL interacting endocytic adaptor 1 L homeolog)
- sgip1.S (SH3GL interacting endocytic adaptor 1 S homeolog)
- sh3bp4.L (SH3-domain binding protein 4 L homeolog)
- sh3bp4.S (SH3-domain binding protein 4 S homeolog)
- tnk2.L (tyrosine kinase, non-receptor, 2 L homeolog)
- tnk2.S (tyrosine kinase, non-receptor, 2 S homeolog)

Further genes annotated to more specific terms (11):
- ap2a1.L (adaptor related protein complex 2 subunit alpha 1 L homeolog)
- cltb.S (clathrin, light chain B S homeolog)
- cltcl1.L (clathrin heavy chain like 1 L homeolog)
- cltc.S (clathrin, heavy chain (Hc) S homeolog)
- ap2s1.L (adaptor related protein complex 2 subunit sigma 1 L homeolog)
- clta.L (clathrin light chain A L homeolog)
- cltb.L (clathrin, light chain B L homeolog)
- clta.S (clathrin light chain A S homeolog)
- ap2a2.L (adaptor related protein complex 2 subunit alpha 2 L homeolog)
- cltc.L (clathrin, heavy chain (Hc) L homeolog)
- cltcl1.S (clathrin heavy chain like 1 S homeolog)
